# MAPK11 (mitogen-activated protein kinase 11)

Organism: Homo sapiens
Source: KEA3, prePPI library
Content: binding partners predicted by PrePPI

Interacting proteins (585):
GNB4, EIF2AK3, ARHGAP1, SRPK1, SGK1, SBK2, RHOB, MAPK13, ECT2, PPP2CA, HNRNPH1, NEK1, CUL7, PLK1, TRAF2, RFXANK, NOTCH2, MAPK10, PTK6, PIM3, ARHGAP12, CDK6, PSD, CAMK1G, DYRK1A,
ANKS3, STYK1, PRKCZ, CDK18, BIN3, HNRNPK, FGFR3, H3C13, MBP, PKMYT1, MARK3, PAK2, APP, HIPK1, BRAF, MAPK8IP1, SLC66A1, FGD5, COX11, PAK3, TIMM50, TCEA1, HSP90AA1, TSSK6, EGFR,
GRB2, IKBKB, RPS6KB1, SRCIN1, PSKH2, DDX6, BRSK2, MAPRE3, GSK3B, CDK5R1, PRKCQ, AKT2, LIMK2, ACVR1, LMTK1, MAP2K1, STK32B, MAP2K6, PRDX1, BRSK1, BARX1, PFAS, CAMK2G, CAMKK2, KALRN,
CCNF, ULK1, TARS1, CDX1, MTOR, ENO1, HSPA1L, STK11, NFKBIA, HSPA8, MAPRE1, MAST3, NUAK1, AURKC, LTK, STK4, PPP2CB, AAK1, CCND1, ATF2, OXSR1, SP1, RPS6KL1, CHEK2, NFKBID,
RAB4A, TP53, PRKAR2B, ACVR2B, BAG3, DBNL, LATS2, STK38L, ZEB2, GYS1, EEF2K, ABL1, DUSP6, JUN, EEF1A1, MAP3K14, DYRK2, GSG1L, UBC, CAMK2A, NEK3, CDC42EP5, FYN, DCLK3, ARHGEF15,
RPL27A, GNB3, EPHB1, CSNK2A3, MAP3K4, ATP6V1B2, MAK, RAC1, COPS5, EMX1, EPHA8, RPS6KA5, HIPK3, ARHGAP6, NPAS4, ARFRP1, TCEA3, RAB26, DUSP4, YWHAB, CSK, CDK13, CCND3, MAPK11, MKNK1,
ESPNL, RPS4X, CDKL3, ARF6, ARHGEF17, CCNG1, PRKAA2, PHKG2, TTBK1, MOS, PRKCG, PKN1, MAPKAPK2, MATK, PKN3, RASA1, NEK10, ARHGEF28, ARHGDIB, PRKAA1, ATP6V1B1, TNK2, CYTH3, POLR3D, XPO1,
RHOA, SRPK3, IQSEC2, ANKRD28, MKNK2, MAP4K3, OBSCN, FANK1, BCR, VAV3, MAP3K11, HDAC1, MAP3K10, H3-3A, RPS11, MAPK7, TSSK2, GRK1, MAPK8IP3, BTK, TRIB3, EEF1G, ESR1, YWHAQ, MARK2,
TAOK2, TMED2, MAP3K9, CDKN2A, TRIM28, SRMS, ARHGDIG, ALK, SH2B2, HSPA2, RASGRF1, RAP1A, DUSP2, FZR1, DIRAS1, ARHGEF4, CSNK1D, CLK4, AKT3, DUSP16, HRAS, PRKD1, ELK1, BMPR1B, CSNK2A1,
PRKX, MAPKAPK5, NUCLEOLIN, NEK5, HSPA5, CDC27, MAST1, MAPK9, VAV2, ANKRD31, DYRK1B, PNCK, NLK, BCL2, CILK1, SIK1, PLEKHG4B, DUSP9, PPP1R13L, RASSF1, MYLK2, PKN2, RET, RPS6KA6, PPP1R16A,
PKM, GPD1L, GNB5, EPHA7, ABTB2, GNB2, HIPK2, PRKG1, IDUA, DAPK3, MAPT, WNK2, ELK4, CSNK1A1L, MAP3K15, CDK3, PIF1, GAK, CCNT1, PPM1G, RABL6, RPS6KB2, CDKN2D, CCNP, HSPA4,
PTPN5, DGKZ, PRKCB, OBSL1, MAPK4, ESR2, STK25, ARHGEF16, PRKCD, HSPD1, H3C1, ANKRD24, DYRK3, GRK7, JAK3, NEK7, MAP3K20, CDC14B, STKLD1, HNRNPA0, ERBB2, NEK11, ASB10, GRK2, SQSTM1,
MAPK15, INSRR, CDK1, STK3, PRKACG, MAP4K5, POLR2A, PLEKHH3, PABPC4, HIPK4, CAMKK1, TSSK4, TAB1, CUL3, NEK6, CDK5R2, CDK20, CDK12, IQSEC3, DUSP7, COPB1, PSKH1, PLK3, EP300, CSNK1A1,
STK32C, CSNK2A2, MAPK3, CDK10, GNAI2, GBX2, PLEKHG3, AGAP2, CREBBP, PAK1, PRKAR2A, DYRK4, MAPK14, ITSN1, ASPG, MAP2K3, SHC1, TGFBR1, SHC3, ARHGAP4, HSPH1, ACVRL1, MYLK3, VRK1, ARRB1,
CCNB1, NTRK1, TNK1, CDKL2, CDK9, PLA2G6, PRKCE, RAF1, FGFR2, MAPKAPK3, CDK15, MAP3K6, EIF2AK4, CCND2, NAP1L1, ERN2, NEDD4L, NTRK3, ACVR1C, BTRC, MINK1, AXIN1, VAV1, PRP4K, MAPK1,
CCNE1, MAP3K12, CDX2, SPTBN1, TCEA2, CDX4, RPS19, PRKD2, PTPN7, ANKRD9, RAB4B, CCNL2, ILK, ANKRD63, NOTCH1, HCK, GPD1, ERBB3, GNB1, STMN3, OGT, EPHA10, G3BP1, CLK1, ANKRD42,
EEF1A2, RRAS, KRAS, MAP2K7, PRKACB, MAP3K7, ZNHIT1, PTK2B, CDK8, RAB6A, CAMK2B, VRK3, NOXA1, SUMO1, CPNE6, PTPRR, CCDC8, PDCD6IP, SKIC2, PRKD3, CCNY, VARS1, LRRK1, DAPK2, RPL18A,
CCNA2, JAK2, MAST2, RPS6KA4, RPS6KA1, AGAP1, LCK, HDAC3, HGS, RPS17, STK38, NGEF, MARK4, PRKCH, NTRK2, MAP2K5, AGAP3, PTPA, PRKAR1B, NEK2, CDK5, CSNK1G1, CRK, SMAD3, ARHGEF37,
YES1, RPS6KA2, DCLK2, KRT1, LIMK1, PAK6, CAMK1D, LYN, DUSP10, GRK4, DMPK, NEK8, ATP1B1, DUSP8, SOCS1, NME3, EEF1D, NEK9, PAK5, SRC, PLEKHG2, PLEKHG5, MAP4K4, PLS3, YWHAG,
ACVR1B, PRKCA, PHKG1, PABPC1L, ARHGDIA, MAPK8, ARHGEF19, HTRA2, PML, GDI1, SHC2, ANKRD55, NEK4, ANKRD34A, CAMK2D, ANKK1, CSNK2B, PAK4, SH2D3C, CDK4, MMS19, HDAC2, SCYL1, RPS9, MIB1,
CLK2, ESPN, MARK1, ROR2, LRRK2, CRKL, PTPN11, KANK3, MAP2K2, CSNK1E, PDPK1, DLG4, MIB2, ASB14, STK16, SOCS3, CDKL1, MYLK, TRIO, MAP3K5, FLNA, MAP3K3, MYO3B, NRARP, YWHAE,
ROCK1, CDK16, MAPK12, GRAP, YWHAZ, PRKACA, STK17B, ITK, CDK2, KSR1, MAPK6, CKS1B, CAMKV, STK39, CAV3, MAP4K2, PSMD4, PLK2, FGFR4, CDC37, RAB40C, SPEG, PPP3R2, APOA1, PRKCI,
ERN1, ACVR2A, GRK5, FEM1B, PLK5, CDK7, CHUK, HSP90AB1, GRAP2, CIT, SGSM3, NOTCH4, CFL1, POMK, C9orf78, CAMK1, PITX3, GSK3A, BSN, STAT3, MCF2L, GUCY2D, CDC42BPG, SH2D1A, PPP1R12C,
CNPPD1, TNIK, CDKN1A, VCP, MAST4, SBK1, ARRB2, FEM1C, TSSK1B, AKT1
